Factor: CARM1 (coactivator associated arginine methyltransferase 1)
Species: Homo sapiens
Database: ChIP-Atlas target genes
Method: ChIP-seq peaks within 1 kb of the transcription start site, averaged over public experiments; at most 1,000 genes are listed

Genes ranked by mean peak score (1000):
SLC30A1, GBA1, STXBP5, SDE2, PGK1, RPS29, TLE4, IGFBP3, KDM3A, RTEL1, LAPTM5, CENPC, TLE1, INTS4, LY6E, SMARCD2, PSMA1, ZNF548, STAT3, RMND1, DCPH1, MTRNR2L8, RPS6KA1, VPS29, RAD9B,
IGFBP7, PARP2, LUZP1, RIC8B, ARHGAP25, RSU1, NIBAN3, MYL12A, GSTA4, ZNF143, CASC3, TSSC4, THUMPD3, GREB1, SCRIB, NME1-NME2, NME1, TPM3, RBL1, SELENOH, CYB561, GPR137, NOL11, GABPB1, ULK4,
RAB37, MRPS23, UQCC6, GPT2, ZBTB45, CCNI, EIF4A2, COPS7A, ATR, ATAD2, TSC1, GFI1B, ARHGEF18, MDM4, MYO1G, ADAMTSL5, JUP, UBFD1, EARS2, CALR, MED23, MEMO1, ZNF335, BPI, CALM2,
MARCHF2, CCDC107, CFAP20, STOM, PPP1R35, GGA1, FLOT1, TPR, ODR4, F2RL3, SEPTIN9, UBC, C19orf48P, INO80C, NBEAL2, MSL2, ZNF140, BRIX1, NUF2, WT1, PA2G4, PHB2, FCHSD2, TRIAP1, MTF2,
SEC14L1, YARS1, S100PBP, H1-4, COA6, ZNF408, ARHGAP1, VIRMA, C3orf86P, HIBCH, PRKCI, SPATC1L, GSPT1, MLEC, PPP6R1, KPNB1, ARHGAP24, PLAUR, RGL2, EXOSC4, ZNF217, TPRKB, INTS12, GSTCD, UBE3B,
HSP90B1, NBPF1, RPS26, H4C15, H4C14, SCNM1, LYSMD1, SPHK2, RPL18, ETFDH, C4orf46, HNRNPD, USP15, ARL1, SYPL1, APBB1IP, VPS26C, SPRING1, RNFT2, NRDC, SHANK3, BTRC, LST1, FAM227B, DTWD1,
TBPL1, TRIM37, TPT1, CHCHD5, ANKRD13D, SH2B1, CCNT1, SCAF11, EXOC1, TBKBP1, BMS1, SLC35B1, ING4, TMC8, EFTUD2, DNAAF19, CSF3R, TOR1AIP1, MTRNR2L2, EIF2B2, NFX1, LUC7L2, FMC1-LUC7L2, FMC1, UNC13D,
CTR9, TYROBP, FDXR, JUNB, UCHL5, RO60, EIF1B, NIP7, HNRNPU, COG8, ARL17B, ARL17A, NADK2, HIF1AN, STK35, DECR1, CCNG2, SLC35A5, ATG3, ZDHHC5, MGAT1, UBR7, TMEM208, FBXL9P, GON7,
AASDH, HARS2, HARS1, CNBP, SF3A3, MCF2L, RPS3A, SSBP1, DR1, ARPC3, SLC39A11, CCDC59, MRPS33, ERLEC1, ASB3, THAP1, PPP1R16B, DDX23, ATP5MC2, RPS7, CLTC, ATF7-NPFF, ATF7, PAK1IP1, C6orf52,
ATP2B4, PPIL3, NIF3L1, TCHP, POLR3B, RNF168, CEP63, ANAPC13, SPOP, CCAR2, AMN1, SLC33A1, POLR2J3, FAM86B1, SDHAF3, HES1, TFPT, PRPF31, POLG, ANKRD13A, INTS9, HMBOX1, ZMPSTE24, ST3GAL5, SLC25A19,
H1-2, RPL38, EIF2B3, RAB43, PPP1R11, DSTYK, MRPS14, TRIP4, GBE1, ZKSCAN2, RMDN1, PSMD9, HPD, FASTKD4, TYK2, NAT10, MT1X, ESCO1, PABPC1, FAM133B, EP300, TATDN1, NSUN6, NDUFB9, YPEL5,
DHX8, C2orf42, SIPA1, NAPA, RPL22L1, GNAI3, ZNG1E, ZNG1C, ARHGAP4, IFT38, STYK1, KMT2D, TFF1, POLE3, PDE4D, MARS1, EIF3D, C9orf43, ARHGAP9, ALG10, DDX50, SGO2, PAXBP1, PABPC3, MRPL24,
CD55, ARL5B, ABI1, SRFBP1, POFUT3, RPL27, REXO4, WASHC3, GPN3, FAM216A, ZSCAN30, TMBIM4, SIRT2, NFKBIB, EIF5AL1, SH3BP2, HPS5, GTF2H1, CDK13, SIGLEC6, PEX3, ADAT2, YTHDC1, VTA1, NMBR,
SASS6, H2AZ2, SNU13, PRRT1, PPT2, RPS19, RHBDD3, EWSR1, ATF4, CLDN4, TUT1, PPP4R3B, NFE2L1, MAP1LC3B2, DBI, C2orf76, ANPEP, ZNF26, FAM156B, FAM156A, RNF139, ADAMTS3, SFSWAP, KCNQ5, GTF2H2C,
SECISBP2L, PIK3R3, GTF2H2C_2, CCDC88C, ZNG1F, UBE2B, CDKL3, PLSCR1, FAM53C, CDC25C, TM6SF1, SNRPB2, DCLRE1B, AP4B1, ALG10B, POLR2H, HVCN1, ARL6IP1, SRBD1, PDCD11, ATP5MK, ZNF184, TUT7, CDK4, NRDE2,
DYRK1B, ESCO2, TFAM, RASAL3, OPA1, UBA6, RMDN2, PCBP2, MIS18BP1, AMPD2, NOLC1, DISC1, SPTY2D1, U2SURP, CD244, CCT8, BCL2L13, NDUFS3, MRPL34, KBTBD4, FZD1, DDT, KIFAP3, GTF2H2, C2CD5,
RBM25, PRKAG1, CFLAR, SLC25A23, LMNA, SLC25A32, DCAF13, SETD3, MDC1, CDK5RAP2, CCNK, PSMD6, MARCHF7, FANCD2, WDFY2, UBQLN4, PRPSAP1, PNN, NIBAN2, MS4A3, LAMTOR2, BHLHE40, APH1A, WDR43, PYROXD1,
LAMTOR5, C1RL, NMNAT1, NCBP2AS2, NCBP2, LZIC, STXBP3, TUFM, TRUB2, TADA1, RPL37, DUSP6, COQ4, THOC1, NINJ2, TCF3, SPNS1, SAP30BP, RECQL5, RAF1, RAB7A, LSG1, INKA2, HEXA, ENDOV,
DDX20, SSBP2, HUS1, OGA, ZNF189, SENP1, PFKM, MRPL50, CWC25, ZBTB40, TUBD1, TMA16, SLC67A1, RPS6KB1, PPM1D, NECAP2, XRRA1, SPCS2, RAP1GAP2, NUDT9, CYCS, NARS1, WDFY4, PSMC3, PRR5,
RTTN, RAD51AP2, ZNF503, RBSN, MYO18A, MFAP3L, INTS2, HNRNPA0, MADD, RNF216, TBCCD1, RNF34, PPP5D1P, KNTC1, KLLN, ERCC5, DNAJB11, CALM3, CALCOCO1, ANKRD17, SETDB2, PRKAB2, LTN1, H3-5, CHD1L,
CDK11A, CAB39L, DHTKD1, DDTL, ANAPC5, MAPK7, B9D1, ZNF609, SLC60A2, DCP1B, NCSTN, COPA, WDPCP, PRPF18, PIGBOS1, PIGB, MDH1, ETF1, OSBPL7, MED4, WASHC5, IFT70B, TBX2, NSMCE2, TDG,
OARD1, NFYA, EIF1, IPO4, FCHO1, ATG101, TJP3, GABPA, DDX18, CCL4L2, ATP5PF, PSMD3, DMAP1, CACYBP, AAAS, LARP1, MICU1, TRPM2, PPP2R5E, PIGV, TMBIM6, PWP1, MIA2, IST1, TOMM5,
KLHDC10, RPTOR, RAD52, CXXC1, THOC5, CRKL, KRT8, DDX5, CEBPG, MAP3K3, CUTA, ARL14EP, ZNF444, ZGRF1, WBP4, PPME1, LARP7, ELF1, C2CD3, ZNF561, RBM4, FBXO38, CLPB, ATF3, KIFC1,
IKZF5, ACADSB, VPS33A, METTL2A, BRD2, ZNF384, VPS13B, TRMT10A, TESK1, PDE12, MTTP, SLX1B, SLX1A, DARS2, CENPL, BOLA2B, BOLA2-SMG1P6, BOLA2, ZNF24, VMAC, SF3B5, NUFIP2, NDUFA11, HMGB2, CDK12,
WDR11, TREM1, ST3GAL2, SRSF7, PAFAH2, KDM5A, ETFRF1, DNAI7, CCDC77, TMEM59, MRPL39, HEMK1, ABCC5, CAPS2, ZNF292, UPF2, TMED7-TICAM2, TMED7, PARPBP, NUP37, LRR1, HNRNPF, CLP1, GRHL2, UTP18,
MBTD1, ZSCAN32, ZNF174, RPA2, PPP1R15B, KAT6A, AKNA, SZRD1, STAM2, CALR3, C19orf44, UNK, OGFOD2, NHP2, CSTF1, AURKA, SRSF11, LRRC40, HSPB1, CMIP, NT5C2, ITFG2, CHPT1, CHCHD3, TMTC3,
CEP290, PRKD2, OCIAD1, NADK, BANP, TSSK6, NUDT5, NDUFA13, LONRF2, CDC123, UBL7, SCYL2, METTL15, KIF18A, DEPDC4, BCAS3, WDR7, EEF1A1, STAT2, SPEF2, ERLIN2, ZFYVE27, RAC2, NDUFS7, GABPB2,
FMN1, RAPGEF3, MIA3, TPD52L1, ZNF37A, PRPF4, DMAC2, CXCR3, CDC26, AP3B1, SKIDA1, SF3B6, REXO5, FAM228B, ERI2, CISD1, SPRED2, HECTD1, WTAP, SOD2, SNRPD3, PNO1, KMT5A, IREB2, GUCD1,
GSK3B, GPANK1, CSNK2B, PNPLA8, PMVK, PAN2, AP1G1, NSA2, GFM2, SETD5, PDE4DIP, NTNG2, COX20, APOBR, UTP3, TEN1, FOXK1, DNAJC16, ACOX1, SS18, COPS4, SCYL3, RRS1, ISY1-RAB43, ISY1,
HSPE1-MOB4, HSPE1, HSPD1, ZNF605, SLC39A3, PHF5A, PFDN4, NFKBID, HCST, H3C15, H3C14, ACO2, ORC4, MFAP4, MBD5, ITGB3BP, FANCI, EFCAB7, CENPE, TRA2B, SNRPB, RAB18, FAM174C, RPL24, RALY,
ZNF391, TSC22D4, CHMP7, ALDH3B1, NKIRAS1, MRPS16, ZFP14, TIPARP, RPLP0, CREBL2, ZNF180, PRMT6, MRPL45, MGRN1, HSPA1A, WWOX, MYL12B, ACBD5, SMG7, SLC39A8, PARG, HSD17B11, JUND, TSNAXIP1, ERLN,
RANBP10, POLK, NOS3, MAGOH, CERT1, CASP7, MYADM, MOB4, FOXP1, ADA2, TBC1D10C, TATDN3, NSL1, MRPS11, MRPL46, MAD2L1BP, CCDC90B, ACCS, USP31, SNRPE, RPL21, FTL, BTBD19, TBL1X, TUBA1B,
SLC39A6, QRICH1, AP2B1, VPS4B, NUCKS1, KCTD9, CDCA2, ADGRL1, THOC6, HCFC1R1, ATP5MC1, SNX5, RSRP1, RAD51AP1, MGME1, DNAJB1, FERRY3, AP3S2, SREBF2, SLC35B4, RNASE2, IDI1, COX6A1, UQCC4, ASXL1,
PRKCSH, MIER1, ODAD3, UBE2D3, CDK19, AMD1, TRIB1, G3BP1, ALKBH3, UMAD1, MED14, EIF2AK3, CDC25A, VPS45, SKA2, PRR11, STAT6, PALB2, METTL18, KAT6B, DCTN5, CAP1, FIRRM, BZW2, BRIP1,
ANKMY2, XPO1, TBC1D23, NVL, GLS, ATP2A3, EFCAB10, DDOST, VCPIP1, SLC30A6, FAM76B, CEP57, C8orf44-SGK3, UTP11, LEO1, GPN1, EIF5, CCDC121, WDR36, RASSF1, MRPS18C, IDH3B, HELQ, CCDC14, SPNS3,
MXD1, VPS72, SMC2, RTN4, MEX3C, TIMM9, KIAA0586, ZFAND3, RSF1, PPP2R1A, NCKAP5L, FAM149B1, EIF4G2, ECD, AAMDC, VIPAS39, TTC32, DYNLT4, ITGA3, AHSA1, H2AC19, H2AC18, FNTA, ZBED11, CPXM1,
SNAPC5, SEPTIN6, MBLAC1, GTPBP4, DDX46, CDADC1, ARFGEF2, MRPL10, LRRC46, LONP2, ADAR, ABCC11, ZSCAN22, RSL24D1, HNRNPR, ARB2A, DHX40, UBB, TCERG1, STIL, RPL22, NEMF, ATF2, TTC13, RBM7,
PTPN4, KLHL6, C11orf71, USP32, SCFD2, PES1, MBD4, IPO11, IFT122, PIGM, LRP6, FRG1, PHLPP1, SSH3, S100A13, MPO, CHTOP, RLIM, KMT5C, SMN2, SMN1, PRKDC, MCM4, EVI5, BUB1,
BRPF1, ARL15, ZNF8, RNF103-CHMP3, RMND5A, NOTCH2NLA, ZNF33A, TIMM23, RGPD2, RGPD1, METTL2B, LMBRD1, AP3M2, RPL5, RBM42, PSMB7, PIKFYVE, HSPA8, BSDC1, ZNF383, ZC3H15, SLC25A28, SKP2, LMBRD2, DOK7,
ZNF302, RAB44, FBXL17, TMUB2, SMC3, LRMDA, ZNF410, TMEM242, RFC5, PRDX1, DELE1, ITPR1, ILF3, IFITM2, FTH1, SNRPA, PRR3, NCDN, LTA4H, KIAA0319L, HSPA1B, GNL1, DPP9, DERL1, CTU1
